# oogenesis

Organism: Xenopus tropicalis
Source: Gene Ontology annotations
Aspect: biological process
Evidence codes: IBA biological aspect of ancestor; ISS sequence or structural similarity

The complete process of formation and maturation of an ovum or female gamete from a primordial female germ cell. Examples of this process are found in Mus musculus and Drosophila melanogaster.

Genes annotated directly (1):
- trip13 (thyroid hormone receptor interactor 13): acts upstream of or within, ISS

Genes annotated directly: involved in, IBA (7):
LOC101733112, mei4, nanos1, nanos2, nanos3, six6os1, stra8

Further genes annotated to more specific terms (14):
- dcaf13 (DDB1 and CUL4 associated factor 13)
- pld6 (phospholipase D family member 6)
- pum1 (pumilio RNA binding family member 1)
- tdrd1 (tudor domain containing 1)
- tdrd5 (tudor domain containing 5)
- tdrd6 (tudor domain containing 6)
- tdrd7 (tudor domain containing 7)
- tdrkh (tudor and KH domain containing)
- zar1 (zygote arrest 1)
- zar1l (zygote arrest 1 like)
- zar1l2 (zygote arrest 1 like 2)
- zglp1 (zinc finger GATA like protein 1)
- zp3 (provisional ortholog of zona pellucida glycoprotein 3)
- zp3.2 (zona pellucida glycoprotein 3 gene 2)

Identifier: GO:0048477
Synonyms: ovum development
Parent terms: is a germ cell development; is a female gamete generation
Child terms with annotated genes: oocyte differentiation (12); egg coat formation (2)
